Organism: Danio rerio
Source: Alliance of Genome Resources curated wild-type expression
Aspect: zebrafish anatomy

Genes expressed here (159):
- nr2f2: (Segmentation:14-19 somites, RNA in situ) PMID:22836912; (Segmentation:10-13 somites, RNA in situ) PMID:22836912
- cmlc1: (Segmentation:14-19 somites, RNA in situ) PMID:18343897
- pitx2: (Segmentation:20-25 somites, RNA in situ) PMID:17678853; (Segmentation:20-25 somites, RNA in situ) PMID:17395172; 34 more
- vap: (Segmentation:14-19 somites, RNA in situ) PMID:22510405; (Segmentation:10-13 somites, RNA in situ) PMID:22510405
- nipbla: (Segmentation:20-25 somites, RNA in situ) PMID:22039349
- spaw: (Segmentation:10-13 somites, RNA in situ) PMID:23872636; (Segmentation:10-13 somites, RNA in situ) PMID:28589943; 121 more
- kdrl: (Segmentation:10-13 somites, RNA in situ) PMID:32231307; (Segmentation:10-13 somites, RNA in situ) PMID:15644413; 1 more
- lyz: (Segmentation:26+ somites, RNA in situ) PMID:23220656
- itgav: (Segmentation:1-4 somites, RNA in situ) PMID:17626277
- zfpm1: (Segmentation:10-13 somites, RNA in situ) PMID:14585986; (Segmentation:10-13 somites, RNA in situ) PMID:22960038; 1 more
- fzd9b: (Segmentation:10-13 somites, RNA in situ) PMID:31110287
- tpm4a: (Segmentation:1-4 somites, RNA in situ) PMID:18583338; (Segmentation:10-13 somites, RNA in situ) PMID:18583338
- gata1a: (Segmentation:10-13 somites, RNA in situ) PMID:29162723; (Segmentation:10-13 somites, RNA in situ) PMID:21205096; 24 more
- nkx2.7: (Segmentation:1-4 somites, immunohistochemistry) PMID:10603341; (Segmentation:1-4 somites, RNA in situ) PMID:10603341
- twist3: (Segmentation:10-13 somites, RNA in situ) PMID:17685477
- lnx2b (ligand of numb-protein X 2b): (Segmentation:10-13 somites, RNA in situ) PMID:19668196; (Segmentation:5-9 somites, RNA in situ) PMID:19668196
- hey2: (Segmentation:14-19 somites, RNA in situ) PMID:18723694; (Segmentation:10-13 somites, RNA in situ) PMID:10710309
- tnni1b: (Segmentation:14-19 somites, RNA in situ) PMID:19602390
- tbx20 (T-box transcription factor 20): (Segmentation:1-4 somites, RNA in situ) PMID:31312422; (Segmentation:5-9 somites, RNA in situ) PMID:31312422
- spry4: (Segmentation:10-13 somites, RNA in situ); (Segmentation:1-4 somites, RNA in situ); 1 more
- tdgf1: (Segmentation:10-13 somites, RNA in situ) PMID:12702646; (Segmentation:10-13 somites, RNA in situ) PMID:27821532; 2 more
- hand2 (heart and neural crest derivatives expressed 2): (Segmentation:1-4 somites, RNA in situ) PMID:18719251; (Segmentation:5-9 somites, RNA in situ) PMID:23990796; 10 more
- wnt2bb: (Pharyngula:Prim-5, RNA in situ) PMID:23720049; (Pharyngula:Prim-5, RNA in situ) PMID:18687323; 3 more
- cdh17: (Segmentation:5-9 somites, RNA in situ) PMID:12049763
- spi1b: (Segmentation:5-9 somites, RNA in situ) PMID:15644413; (Segmentation:5-9 somites, RNA in situ) PMID:19131555; 7 more
- etv6 (ETS variant transcription factor 6): (Segmentation:5-9 somites, RNA in situ) PMID:25281506
- nr2f5: (Segmentation:1-4 somites, RNA in situ) PMID:22836912
- tbx5a: (Segmentation:5-9 somites, RNA in situ) PMID:10640716; (Segmentation:5-9 somites, RNA in situ) PMID:17196583; 14 more
- nrp1a: (Segmentation:5-9 somites, RNA in situ) PMID:16860789
- tmem88b: (Segmentation:10-13 somites, RNA in situ) PMID:39872065; (Segmentation:14-19 somites, RNA in situ) PMID:39872065
- gata5: (Segmentation:5-9 somites, RNA in situ) PMID:15013808; (Segmentation:5-9 somites, RNA in situ) PMID:29162723; 3 more
- tpi1b: (Segmentation:14-19 somites, RNA in situ)
- cacna1c: (Segmentation:26+ somites, RNA in situ) PMID:11702785; (Segmentation:20-25 somites, RNA in situ) PMID:11702785
- aqp8a.1: (Segmentation:10-13 somites, RNA in situ) PMID:27264560; (Segmentation:14-19 somites, RNA in situ) PMID:27264560
- stat1b: (Segmentation:1-4 somites, RNA in situ) PMID:21914475
- epor: (Segmentation:10-13 somites, RNA in situ) PMID:17579187
- ets1: (Segmentation:1-4 somites, RNA in situ) PMID:18832752; (Segmentation:5-9 somites, RNA in situ) PMID:18832752; 2 more
- foxj1b: (Segmentation:5-9 somites, RNA in situ) PMID:19284996
- ecscr: (Segmentation:10-13 somites, RNA in situ) PMID:20086248
- hhex: (Segmentation:1-4 somites, RNA in situ) PMID:17090656; (Segmentation:10-13 somites, RNA in situ) PMID:15644413; 1 more
- tmem88a: (Segmentation:5-9 somites, RNA in situ) PMID:23924634; (Segmentation:14-19 somites, RNA in situ) PMID:39872065; 2 more
- sox4a: (Segmentation:5-9 somites, RNA in situ) PMID:16055112
- drl: (Segmentation:1-4 somites, RNA in situ) PMID:29449653; (Segmentation:1-4 somites, RNA in situ) PMID:17090656; 3 more
- mecom: (Segmentation:5-9 somites, RNA in situ) PMID:16574097
- zic1: (Segmentation:1-4 somites, RNA in situ) PMID:17503076
- znfl2a: (Segmentation:5-9 somites, RNA in situ) PMID:16532340; (Gastrula:Bud, RNA in situ) PMID:16532340; 1 more
- bmp4 (bone morphogenetic protein 4): (Segmentation:14-19 somites, RNA in situ) PMID:10590480; (Segmentation:20-25 somites, RNA in situ) PMID:10903181; 2 more
- slc25a37: (Segmentation:10-13 somites, RNA in situ) PMID:16511496; (Segmentation:5-9 somites, RNA in situ) PMID:16511496
- six4b: (Segmentation:5-9 somites, RNA in situ) PMID:18498099
- lft2: (Segmentation:14-19 somites, RNA in situ) PMID:33530637; (Segmentation:14-19 somites, RNA in situ) PMID:26327644; 10 more
- myh7: (Segmentation:10-13 somites, RNA in situ) PMID:18343897; (Segmentation:14-19 somites, RNA in situ) PMID:18343897; 1 more
- qkia: (Segmentation:5-9 somites, RNA in situ) PMID:26727370
- kank4: (Segmentation:10-13 somites, RNA in situ) PMID:27292017
- fgf1a (fibroblast growth factor 1a): (Segmentation:14-19 somites, RNA in situ) PMID:17219402
- prdm1a: (Segmentation:14-19 somites, RNA in situ) PMID:16790478; (Segmentation:10-13 somites, RNA in situ) PMID:16790478
- hs3st1l2: (Segmentation:5-9 somites, RNA in situ) PMID:23946439
- klf17 (KLF transcription factor 17): (Segmentation:10-13 somites, RNA in situ) PMID:15644413
- prrx1a: (Segmentation:20-25 somites, RNA in situ) PMID:23201163; (Segmentation:20-25 somites, RNA in situ) PMID:21674688; 4 more
- gata2a (GATA binding protein 2a): (Segmentation:5-9 somites, RNA in situ) PMID:17567667; (Segmentation:5-9 somites, RNA in situ) PMID:29449653; 6 more
- ftr82: (Segmentation:14-19 somites, RNA in situ) PMID:28098794
- ndr2: (Segmentation:20-25 somites, RNA in situ) PMID:10903181; (Segmentation:20-25 somites, RNA in situ) PMID:9698446; 3 more
- gtpbp1l: (Segmentation:14-19 somites, RNA in situ) PMID:36551964
- cxadr: (Segmentation:10-13 somites, RNA in situ); (Segmentation:1-4 somites, RNA in situ); 1 more
- ttn.2: (Segmentation:10-13 somites, RNA in situ) PMID:19103803; (Segmentation:10-13 somites, RNA in situ) PMID:18343897; 1 more
- cpox: (Segmentation:10-13 somites, RNA in situ) PMID:16483317; (Segmentation:5-9 somites, RNA in situ) PMID:16483317
- rtca: (Segmentation:5-9 somites, RNA in situ); (Segmentation:10-13 somites, RNA in situ); 1 more
- rarab: (Segmentation:20-25 somites, RNA in situ) PMID:21787766; (Pharyngula:Prim-5, RNA in situ) PMID:18929555; 1 more
- ppox: (Segmentation:14-19 somites, RNA in situ) PMID:17364814; (Segmentation:10-13 somites, RNA in situ) PMID:17364814
- hbbe3: (Segmentation:10-13 somites, RNA in situ) PMID:19864643
- zic3: (Segmentation:1-4 somites, RNA in situ) PMID:17503076
- bmp2a: (Pharyngula:Prim-5, RNA in situ) PMID:18776143
- myl7: (Segmentation:20-25 somites, RNA in situ) PMID:18985714; (Segmentation:14-19 somites, RNA in situ) PMID:18343897
- pdlim7: (Segmentation:14-19 somites, RNA in situ) PMID:19895804
- cxcl12a: (Segmentation:5-9 somites, RNA in situ) PMID:22791893
- nr2f1b: (Segmentation:14-19 somites, RNA in situ) PMID:26572615
- lbx2: (Segmentation:1-4 somites, RNA in situ) PMID:22077099
- grnb: (Segmentation:5-9 somites, RNA in situ) PMID:16277664; (Segmentation:14-19 somites, RNA in situ) PMID:16277664; 1 more
- fibinb: (Segmentation:14-19 somites, RNA in situ) PMID:17196583; (Segmentation:26+ somites, RNA in situ) PMID:17196583; 3 more
- efnb1: (Segmentation:26+ somites, immunohistochemistry) PMID:27825440
- bhik: (Segmentation:1-4 somites, RNA in situ); (Segmentation:10-13 somites, RNA in situ); 1 more
- fgfrl1b: (Segmentation:10-13 somites, RNA in situ) PMID:17011755
- neo1a: (Pharyngula:Prim-5, RNA in situ) PMID:15081375; (Segmentation:10-13 somites, RNA in situ) PMID:15081375; 1 more
- crip2: (Segmentation:14-19 somites, RNA in situ) PMID:24823359
- sb:cb306: (Segmentation:1-4 somites, RNA in situ); (Segmentation:5-9 somites, RNA in situ); 1 more
- ptch1: (Segmentation:10-13 somites, RNA in situ) PMID:18284698
- gfi1aa: (Segmentation:20-25 somites, RNA in situ) PMID:32814237; (Segmentation:10-13 somites, RNA in situ) PMID:22960038; 3 more
- zic2a (zic family member 2 (odd-paired homolog, Drosophila), a): (Segmentation:1-4 somites, RNA in situ) PMID:17503076
- gdf3: (Segmentation:1-4 somites, RNA in situ) PMID:29140250; (Segmentation:1-4 somites, RNA in situ) PMID:29140251; 2 more
- lmo2: (Pharyngula:Prim-5, RNA in situ) PMID:17950269; (Segmentation:20-25 somites, RNA in situ); 11 more
- pax2a: (Segmentation:1-4 somites, RNA in situ) PMID:8684485; (Segmentation:10-13 somites, RNA in situ) PMID:17196583; 4 more
- aplnrb: (Segmentation:5-9 somites, RNA in situ) PMID:17336905; (Segmentation:5-9 somites, RNA in situ) PMID:26017639
- kank1a: (Pharyngula:Prim-5, RNA in situ) PMID:27292017
- tal1: (Segmentation:14-19 somites, RNA in situ) PMID:19605500; (Segmentation:10-13 somites, RNA in situ) PMID:32231307; 24 more
- hbae1.1: (Pharyngula:Prim-5, RNA in situ) PMID:15621533
- kita: (Segmentation:10-13 somites, RNA in situ) PMID:10393121
- hoxb5b: (Segmentation:5-9 somites, RNA in situ) PMID:23990796; (Segmentation:5-9 somites, RNA in situ) PMID:19081079
- dkk2: (Pharyngula:Prim-5, RNA in situ) PMID:23484855
- peli1b: (Segmentation:5-9 somites, RNA in situ) PMID:30716445
- emilin2a: (Segmentation:14-19 somites, RNA in situ) PMID:18095348
- nr2f1a: (Segmentation:14-19 somites, RNA in situ) PMID:25157918; (Segmentation:14-19 somites, RNA in situ) PMID:22836912; 4 more
- lft1: (Segmentation:26+ somites, RNA in situ) PMID:27484451; (Segmentation:20-25 somites, RNA in situ) PMID:37675454; 8 more
- aldh1a2: (Segmentation:10-13 somites, RNA in situ) PMID:16790478; (Segmentation:10-13 somites, RNA in situ) PMID:12050134; 10 more
- fev: (Segmentation:10-13 somites, RNA in situ) PMID:32231307; (Segmentation:5-9 somites, RNA in situ) PMID:23591790
- flt4: (Segmentation:10-13 somites, RNA in situ) PMID:15644413
- fgf8a (fibroblast growth factor 8a): (Segmentation:5-9 somites, RNA in situ) PMID:23707897; (Segmentation:1-4 somites, RNA in situ) PMID:10603341
- gata6: (Segmentation:5-9 somites, RNA in situ) PMID:29162723; (Segmentation:5-9 somites, RNA in situ) PMID:15013808; 2 more
- tcf21: (Segmentation:10-13 somites, RNA in situ) PMID:31852685; (Segmentation:14-19 somites, RNA in situ) PMID:30721228; 1 more
- ets2: (Segmentation:5-9 somites, RNA in situ) PMID:18832752; (Segmentation:10-13 somites, RNA in situ) PMID:18832752; 1 more
- gata4: (Segmentation:5-9 somites, RNA in situ) PMID:10821756; (Segmentation:5-9 somites, RNA in situ) PMID:19081079; 8 more
- hoxb5a: (Segmentation:5-9 somites, RNA in situ) PMID:19081079
- nkx2-5 (NK2 homeobox 5): (Segmentation:10-13 somites, RNA in situ) PMID:10821756; (Segmentation:10-13 somites, RNA in situ) PMID:17090656; 8 more
- vcana: (Segmentation:14-19 somites, RNA in situ) PMID:15003632; (Segmentation:10-13 somites, RNA in situ) PMID:15003632
- smchd1: (Segmentation:14-19 somites, RNA in situ) PMID:35739109; (Pharyngula:Prim-5, RNA in situ) PMID:35739109
- stm: (Segmentation:14-19 somites, RNA in situ)
- myb: (Segmentation:5-9 somites, RNA in situ) PMID:31784460
- yap1: (Segmentation:5-9 somites, RNA in situ) PMID:26157348
- runx1: (Segmentation:1-4 somites, RNA in situ) PMID:17567667; (Segmentation:14-19 somites, RNA in situ) PMID:15644413; 3 more
- amotl2a: (Segmentation:5-9 somites, RNA in situ); (Segmentation:1-4 somites, RNA in situ); 1 more
- zic5: (Segmentation:1-4 somites, RNA in situ) PMID:17503076
- lcp1: (Segmentation:26+ somites, RNA in situ) PMID:23220656; (Pharyngula:Prim-5, RNA in situ) PMID:15621533
- etsrp: (Segmentation:1-4 somites, RNA in situ) PMID:26512114; (Segmentation:10-13 somites, RNA in situ) PMID:18723694; 14 more
- twist1b: (Segmentation:20-25 somites, RNA in situ) PMID:23201163
- dhrs3a (dehydrogenase/reductase 3a): (Segmentation:1-4 somites, RNA in situ) PMID:19874812; (Segmentation:5-9 somites, RNA in situ) PMID:24667328; 1 more
- foxj1a: (Segmentation:5-9 somites, RNA in situ) PMID:19284996
- fli1: (Segmentation:14-19 somites, RNA in situ) PMID:15644413; (Segmentation:5-9 somites, RNA in situ) PMID:29449653; 10 more
- ptgs1: (Segmentation:5-9 somites, RNA in situ) PMID:15936346
- cpn1: (Segmentation:14-19 somites, RNA in situ) PMID:28500283
- hemgn (hemogen): (Segmentation:10-13 somites, RNA in situ) PMID:30097520
- adtrp1: (Segmentation:5-9 somites, RNA in situ) PMID:30571485
- tfeb (transcription factor EB): (Segmentation:10-13 somites, RNA in situ) PMID:21932325
- atf3: (Segmentation:5-9 somites, RNA in situ) PMID:32494702
- igdcc4: (Segmentation:5-9 somites, RNA in situ); (Segmentation:10-13 somites, RNA in situ); 1 more
- npas4l (neuronal PAS domain protein 4 like): (Segmentation:1-4 somites, RNA in situ) PMID:37039097; (Segmentation:5-9 somites, RNA in situ) PMID:37039097
- cldn15a: (Segmentation:10-13 somites, RNA in situ) PMID:25460834
- dact1: (Segmentation:10-13 somites, RNA in situ) PMID:15188426
- gmnn: (Pharyngula:Prim-5, RNA in situ) PMID:19307597; (Segmentation:14-19 somites, RNA in situ) PMID:19307597
- gdf6a: (Segmentation:5-9 somites, RNA in situ) PMID:12413901
- kdr: (Segmentation:5-9 somites, RNA in situ) PMID:23554940
- tmsb4x (thymosin beta 4 X-linked): (Segmentation:10-13 somites, RNA in situ) PMID:24732964
- wnt4: (Segmentation:14-19 somites, RNA in situ) PMID:15630025
- mpx: (Segmentation:26+ somites, RNA in situ) PMID:23220656
- plagl2: (Segmentation:14-19 somites, RNA in situ) PMID:16378757
- nipblb: (Segmentation:20-25 somites, RNA in situ) PMID:22039349
- hoxb1b: (Segmentation:14-19 somites, RNA in situ)
- prox3: (Segmentation:5-9 somites, RNA in situ) PMID:22216143; (Segmentation:10-13 somites, RNA in situ) PMID:22216143
- dcn: (Pharyngula:Prim-5, RNA in situ) PMID:19211552; (Segmentation:14-19 somites, RNA in situ) PMID:19211552
- cdt1 (chromatin licensing and DNA replication factor 1): (Segmentation:14-19 somites, RNA in situ) PMID:19307597; (Segmentation:26+ somites, RNA in situ) PMID:19307597
- zic4: (Segmentation:1-4 somites, RNA in situ) PMID:17503076
- elovl6 (ELOVL fatty acid elongase 6): (Segmentation:14-19 somites, RNA in situ) PMID:33530637
- bmp2b: (Segmentation:10-13 somites, RNA in situ) PMID:19000838; (Segmentation:14-19 somites, RNA in situ) PMID:19000838; 2 more
- zic2b (zic family member 2 (odd-paired homolog, Drosophila) b): (Segmentation:1-4 somites, RNA in situ) PMID:17503076
- tbx5b: (Segmentation:14-19 somites, RNA in situ) PMID:19925885; (Segmentation:20-25 somites, RNA in situ) PMID:30532148
- ccnjl: (Segmentation:5-9 somites, RNA in situ); (Segmentation:14-19 somites, RNA in situ); 2 more
- rfx2: (Segmentation:14-19 somites, RNA in situ)
- hs3st3b1a: (Segmentation:10-13 somites, RNA in situ) PMID:17075882; (Segmentation:14-19 somites, RNA in situ) PMID:17075882
- jak2a: (Segmentation:10-13 somites, RNA in situ) PMID:10515866
- uros: (Segmentation:14-19 somites, RNA in situ) PMID:17364814
- gnav1: (Segmentation:5-9 somites, RNA in situ) PMID:38727814
- adam12b: (Segmentation:14-19 somites, RNA in situ) PMID:27185351

Further genes annotated to more specific terms (79):
hoxa11b, alas2, isl2b, cyp26a1, hoxd4a, fgf10a, rbpms2a, hdr, rbpms2b, sesn1, fech, stab2, klf1, bif1.1, znf148, sox17, itga5, dact3a, spi1a, mef2ca, cyp26c1, dlx2a, ptpn9a, isl1a, mef2cb,
spry1, hoxd11a, agtr2, cdx4, yrk, foxc1a, bif1.2, hbbe2, hoxd12a, hmbsb, hoxd10a, crlf3, fgf24, cebpg, pdgfra, rap1b, itgb1b, dlx5a, snai1b, prrx1b, sox18, hoxc6a, ogg1, slc8a1a, twist1a,
fgfr2, etv4, wnt2ba, tbx1, erg, zfpm2b, tbx2b, cebpa, vegfaa, jam3b, hbbe1.1, wnt5b, dnaaf19, meis3, cbfb, sox9b, tnnt2a, ikzf1, kcnn1a, etv5b, fli1rs, stat4, hoxa13b, fn1a, hoxa9b,
snx5, sox7, frzb, lbx1a

Structure: lateral plate mesoderm
Identifier: ZFA:0000121
Synonyms: lateral plate; LPM
Parent terms: is a mesoderm
Child terms with annotated genes: anterior lateral plate mesoderm (83); posterior lateral plate mesoderm (94)
